Disease: Kaposi Sarcoma
Species: Homo sapiens
Database: DisGeNET, all sources
UMLS: C0036220
Class: Neoplastic Process

Score 0.3 or more (1):
- IL6 (interleukin 6)

Score 0.1 to 0.3 (16):
- ADRA1A (adrenoceptor alpha 1A)
- ADRA2B (adrenoceptor alpha 2B)
- BCL2 (BCL2 apoptosis regulator)
- BRS3 (bombesin receptor subtype 3)
- EDNRA (endothelin receptor type A)
- GPR42 (G protein-coupled receptor 42)
- PCNA (proliferating cell nuclear antigen)
- SSTR4 (somatostatin receptor 4)
- TP53 (tumor protein p53)
- TNFRSF4 (TNF receptor superfamily member 4)
- VEGFA (vascular endothelial growth factor A)
- LPAR2 (lysophosphatidic acid receptor 2)
- CXCR6 (C-X-C motif chemokine receptor 6)
- RBFOX2 (RNA binding fox-1 homolog 2)
- ACKR3 (atypical chemokine receptor 3)
- MRGPRF (MAS related GPR family member F)

Score below 0.1, mostly text-mined (471):
CASP8 HIF1A WDR19 SHISA8 TAT IL1B ANGPT2 CASP3 FGF2 FLT4 IFNA1 IFNA13 CXCL8 IRF4 MUC1 MYC PECAM1 PROX1 RAC1 STAT3 MLYCD FAM120C AGRP CDK6 HLA-C
HMOX1 KDR KIT PTGS2 TNF CXCR4 ARTN CD274 DLL4 AR BCL6 CDKN1B CTNNB1 EPHA2 FCGR3A MTOR NR3C1 HLA-A HLA-B IL1A CXCR2 IRF3 MDM2 PIK3CA PIK3CB
PIK3CD PIK3CG STAT6 TLR4 XBP1 FZD4 IKBKE SLK CTCF LPAR3 LGR6 MRGPRX3 MRGPRX4 GPR151 OXER1 GPRC6A MRGPRX1 VN1R17P GPR166P AKT1 MS4A1 CD86 CD34 CD40 CD40LG
CDKN1A CDKN3 CEBPA CCR5 CREB1 EDN1 EDNRB EFNB2 EIF4E EPHA1 EPHB2 EPHB4 ETS1 EZH2 F13A1 FGF3 GBP1 H2AX HGF HLA-DRB1 IFNB1 RBPJ IL4 IL6ST IL10
INSR IRF5 IRF7 ITGB3 ANOS1 KRT15 LGALS1 MBL2 MIP MKI67 NFE2L2 GNE NPM1 OSM PRKN POMC MAPK1 RBP4 RENBP CLIP1 CCL1 SDC1 SELE SIGLEC1 TERT
VEGFC CLIP2 USP7 CFLAR MAP4K4 LRPPRC TRIM28 PDPN LYVE1 ANGPTL4 ADA2 KRT20 INTS2 SUGP1 FSD1 MUL1 FAM107B FSD1L CBLL2 MIR126 MIR155 ACTB JAG1 ALB ANPEP
ANXA6 APBA1 APBA2 APEX1 ASS1 ATM AXL CCND1 BCL2L1 OPN1SW BCR BSG BUB1 CAMP RUNX3 SERPINH1 CD1D CD80 TNFRSF8 CD70 CDK1 CDKN2A CEBPB CISH CCR3
CCR6 CNR2 CREBBP CSHL1 CTNND1 CTSB DCN DDX6 DHFR ATN1 RCAN1 S1PR1 S1PR3 EGF EGR1 EIF4EBP1 EPAS1 EPHA4 EPHA7 ERBB2 EREG ERG PTK2B FGF4 FGF5
FGFR1 FGFR2 FOXO1 FOXO3 FUS GABPA GEM XCR1 CXCL1 HDAC1 HLA-DQA1 HLA-G HP HSPA4 HSP90AA1 ICAM1 ID1 IFI16 IFI27 IFNA2 IFNG IGF1 IGF1R IGF2 IGF2R
IL1RN CXCR1 IL12A IL13 IDO1 INHBB CXCL10 IRAK1 IRF1 IRF2 ITGA5 ITGAV ITGB1 KIR2DL2 KIR3DL1 KIR3DS1 KRAS LGALS3 LIG4 LPA LRP1 LRPAP1 LTA MCL1 MLH1
MMP2 MMP7 MMP13 MMP14 MNDA MPO MRE11 MT3 MT-CO2 GADD45B NBN NUCLEOLIN NEDD8 NEUROG1 NFATC2 NFKB1 NME1 NOS3 NTRK1 PAM PAX2 PDCD1 PDGFA PDGFRB PF4V1
PIK3C2A PIK3R2 PIN1 PLCG1 POU2AF1 POU2F2 PPARG MAPK8 MAP2K1 EIF2AK2 PSMD9 PTBP1 PTK2 PTPN6 PTPRC PTX3 PLAAT4 OPN1LW RECQL REL RNASE1 RNASE2 BRD2 RPS6KA3 RPS6KB1
RREB1 SCTR CCL5 CCL11 CCL20 CXCL12 SKP2 SLC6A3 SLC12A3 SLC22A2 SUMO3 SUMO2 SSRP1 SUV39H1 MAP3K7 TEK TGFB1 TGFBR2 THBS1 TNFAIP3 TRAF3 TSC1 TSC2 TNFSF4 TYMS
TYRO3 UBE2V1 SUMO1 UCHL1 KDM6A VCAM1 VDR WT1 XPO1 ZIC2 H4C9 H4C1 H4C4 H4C6 H4C12 H4C11 H4C3 H4C8 H4C2 H4C5 H4C13 H4C14 NR0B2 SEMA7A IKBKG
SOCS1 TNFSF10 FADD CACNA1G BCL10 CLDN2 AURKB IL32 MSC PDLIM7 SOCS6 ADAMTS1 HDAC5 RAD50 TNIP1 SEMA3A NDRG1 YAP1 NCOA2 CIB1 KAT5 ZNRD2 ARID3B DCTN6 MALT1
KLRK1 ARC ZNF629 SIRT1 HEY1 SRRM2 RIGI SLC7A11 SMPX LRIT1 SND1 AGO2 RBMS3 TNRC6A ERVW-1 TMED7 EGFL7 MZB1 TLR7 TAOK3 SIRT6 GDE1 TLR9 TESC FBXW7
SHFL ZNF331 FERMT1 CHD7 NLRP2 DCP1A PAG1 ZNF253 SPHK2 PNO1 SLC12A9 PCBP4 AICDA MIB1 ERVK-6 ROBO3 CERK RBM15 SHCBP1 EHMT1 TNIP3 PDCD1LG2 COL18A1 ZNF436 UNC93B1
PLVAP CTTNBP2 TCHP MAK16 KISS1R PWWP3A UBASH3B CGAS H4C16 RBM45 TRIM43 MPLKIP ZNF569 IFNL3 OR10A4 ZNF763 TICAM2 NDUFS7 PEDS1 PEDS1-UBE2V1 MIR125B1 MIR140 MIR146A MIR21 MIR30B
MIR30C1 MIR30C2 MIR31 MIR34A MIR99A MIR17HG BECN2 LNCR1 MIR375 H4C15 CASTOR1 CASTOR2 TMED7-TICAM2 MIR711 TMX2-CTNND1 KLRC4-KLRK1 ERVK-20 IFNL4 RN7SL263P MTCO2P12 H3P23
